microRNA set: GO0060575 intestinal epithelial cell differentiation
Species: Mus musculus
Database: miEAA, miRWalk GO mature

microRNAs (3):
- mmu-miR-124-3p
- mmu-miR-181a-5p
- mmu-miR-1a-3p
